Organism: Mus musculus
Source: miEAA, miRTarBase mature

microRNAs (1):
- mmu-miR-741-3p

microRNA set: Srd5a3
